Organism: Rattus norvegicus
Source: Alliance of Genome Resources disease annotations
Evidence codes: IEA electronic annotation

Associated genes (1):
- Pole (DNA polymerase epsilon, catalytic subunit): implicated via orthology, IEA based on POL2 (Sce)

Further genes annotated to more specific terms (1):
Men1

Disease: duodenum cancer
A small intestine cancer that is located in the beginning section of the small intestine.
Identifier: DOID:10021
Synonyms: cancer of duodenum; duodenal cancer
Parent terms: is a small intestine cancer; is a Duodenal Neoplasms
Child terms with annotated genes: duodenal gastrinoma (1)
